Organism: Homo sapiens
Source: Harmonizome dataset GEO Signatures of Differentially Expressed Genes for Diseases
Set type: disease perturbation
Association: gene-disease associations by differential expression of gene following disease perturbation
Measurement: gene expression by microarray

Increased expression (300):
RRP9, PCYT1B, DMAC2L, IGHMBP2, SLC6A7, LORICRIN, SREBF1, PRSS22, SSTR3, MVK, GPR161, NCSTN, CLDN4, HAP1, PARD6A, NOVA2, EPOR, NBL1, MLN, ARVCF, JAG2, RREB1, GPR35, TNFRSF13B, DNMT1,
MTX1, ABO, SPEF1, FAT2, KRT13, IGFBP1, SLC75A1, FBLN1, DNAAF9, RAMP3, INHA, PSMD5, GGT5, RHBDL1, NFATC4, PRELID3A, LBP, HYAL2, NF2, ZFP36L1, OXA1L, P4HB, FGF18, PLD2, ERCC4,
IGSF9B, CYB5A, ARF5, SLC6A11, ADD2, CYP26A1, SIM2, ECE2, SPINK1, PRAMEF12, MYC, ZC3H3, PTGER1, EDA, HPN, KCTD7, ACACB, HEXIM1, CKB, GFPT2, PIM1, HS6ST1, SRRT, GLE1, PMS2P1,
SSTR5, FDXR, GALNS, MT1H, TP53I11, CBARP, MFAP2, KCNJ4, GLUL, RPS17, OR7E12P, SPTB, NEUROD2, BCAM, ADAMTS2, TM4SF5, ZNF592, OPN1SW, PIK3C3, RPS27A, DAO, SCN4A, SOCS3, GNB3, PDLIM7,
LHB, GIGYF2, CSF3, LYPD3, PAX6, DHCR7, ZKSCAN5, NFIX, MT4, FNTB, CRAT, CDC45, AMBP, NTSR2, CUL2, MAN2A2, DENND2B, STARD5, AP3M2, NPPA, MSC, E2F1, EIF4E, IFNW1, KLHL35,
CRHR2, CPZ, ADRA2A, TAF2, GNAO1, NECAB3, CACNA1B, LPO, HAAO, ABCC9, COL6A1, EIF3K, SNRNP35, SNN, TRIP6, ENSA, NUP93, CACNA1C, EIF5AL1, UNC5B, MASP2, CD34, RANBP2, LTBP4, TMEM59,
UTP20, DOCK1, TFAP2A, ATP1A4, SPRR2C, SMPDL3B, UCN, SQLE, NOS2, DPYSL4, EGR1, CD55, HPCA, INPP1, CEBPD, C1orf105, PVT1, CEACAM1, CSK, RBMY1E, COX8A, IRF6, SYNPO, PDE6C, GCAT,
DEDD, ARFGEF2, CNTN2, FAF2, NR1D1, MEIS3P1, CDR2L, DMBT1, NLE1, AURKB, LTB4R, RBMXL2, RRAGD, SAMD14, RGL1, RPS10, PITPNA, TRIM21, PSG11, CHD8, ABCF1, C2orf72, ESPL1, TXNRD1, PRELP,
KDM5C, CLTC, ATP7A, NRP2, MMP11, PAX3, CHST1, KRT8, RUNX1, MID2, GPC3, ZNF337, LDB1, NME2, CLSTN3, GRP, DPF2, CYP1A1, SMARCA1, CSN2, LY6G6D, SRSF3, NEMF, ADRA1D, IL5RA,
SFN, AQP5, DNAJC11, MUC1, ATP10B, LDOC1, VENTX, GABRR2, LINC00667, GRAMD1B, MXRA8, RAP1GAP2, SEZ6L, CLCN2, MYO9B, HSF4, CD5L, GATA4, NPPB, JAG1, COL8A1, GTF2B, COX7A1, EGR2, PDE8A,
MAPT, LEPROT, TRIP11, ENTREP3, ARIH2, SLC10A3, DYNC1LI2, SNRPD2, MGAT1, HMGB2, RPL35, CCKBR, NAGPA, HMG20B, CHRNB2, TRAFD1, OR2J2, VAPB, BBLN, CXCL5, NKX2-1, MPPED1, DBT, GJB3, MNT,
CYP4F12, ALPI, PTMS, WIPI2, CETP, MC5R, HBS1L, ERBB4, RYR3, CHD9, BMP1, SYN1, CASC3, HCRTR2, SEC62, PTPN3, ABRAXAS2, FH, FGFR1, MUC3A, ACTB, FSHR, EDC4, CIB2, NFAT5

Decreased expression (300):
CAPZB ARPC2 DNAJA2 ZRSR2P1 MARS1 COLQ NDUFV1 DAPK3 UBE2M PDAP1 SRP72 PSMD2 PTEN BAG6 ZNF76 RASSF1 PTPRA PARP2 FAM193A ALAS1 SMARCA5 TAF7 KLHL18 SNTB2 PEX6
KAT6A SENP5 BAG1 CDX4 NDUFA6 AFG3L1P PPP6R1 MFN1 LMNB2 ATP1B3 CLPX STAU1 MYL6 ADCYAP1 RNASEH2B SRP14 C1orf216 PSMF1 HMGN2 ATP5F1C EIF3I CHI3L1 TXN TRAPPC10 CLTB
TTLL12 PML RAD23B SDHA PGAP2 ZNF32 TMED9 DLG5 PUF60 CAST CNPPD1 PNRC1 WWOX NR2F6 LMF2 PPP2R5A ENTPD6 BTAF1 SEC63 MBD2 DAZAP2 RNASEH2A TET3 CLIP1 KATNA1
RWDD3 TIMELESS HNRNPUL1 USP6NL STIM1 TATDN2 COPA HAB1 DNAJB2 PLIN3 NME1 NPC1 EMD ANKLE2 NUCB2 NR2C1 JUP RFX1 PFDN1 NDUFS6 KHDRBS1 ATG5 ZAP70 ZFPL1 CREBZF
PHB1 PPP1CB RBM19 RPP30 HACL2 CAPNS1 TUBB4A SEC24C HLA-DPB1 RPL36AL KAT7 C5orf15 CALM1 CDC37 JAK1 ST3GAL2 MARK3 PSMD13 CD74 TCF3 PHF21A RHOA STARD3 PPIB PRDM2
WWP1 AKT2 OAZ2 YWHAQ ARR3 RBBP8 MARF1 CKAP5 NDUFB8 PCBP2 HSF1 CUL1 STAG1 BTN2A1 SIAH2 TSPYL1 EIF6 DNAJC7 KBTBD2 ABCA3 NONO PPP1R2 GLG1 HLA-E GRIN2C
PPP3CC RABEPK BIRC2 SERPINF1 HLA-A SMNDC1 TLK1 CIAO1 UBE2S YWHAZ NACA SAMD4A CSNK2A1 USP7 MAPK3 FUBP3 MAPRE1 RAB5C HLF NPAT RPS24 CCNI BAIAP2 PRPF3 EPHX1
F7 LSS FBLN2 PGGT1B NSMAF NCOR2 DGUOK SRSF4 PITPNM1 ATP6V1G1 DCTN2 SLAMF1 FUBP1 TES BCL7A GTF2A2 SRGAP3 MOB1A LRRFIP1 ATP6V1G2 TRIM3 TDRD7 SARDH PDE6G DAG1
PPM1D PREP NCOA2 HSP90AA1 ENC1 ZFTRAF1 COX7C DPYSL3 NQO2 KIF13B TELO2 HDAC5 NDUFS8 XPOT SPEN DDX42 MYCNOS DDX46 IKBKG SLC4A2 MEN1 DNAJB6 SHMT2 RFNG PHF20
SUMO2 API5 TIMM17A ARL2BP PSMA2 TCEA2 RPN1 IL2RB CYP2A6 SLC4A3 RAC1 NFATC1 EEF1A1 SEC23A CLPP RAP1B NCOA1 BSG ELAC2 ATP5ME EIF2B2 TSC22D2 HLA-DMB KLF11 DSTNP2
TGFB1 COL10A1 ALPL SYF2 DBN1 FTSJ1 NMB CALCB USO1 P4HA1 SON UNC119 NOS3 TECR HLA-DRA PLAGL2 HDAC6 PRM2 IRGC FOXM1 SNRPG RFC4 LILRA4 TSPAN3 LPAR2
PDIA3 PTMA P2RX5 FIBP APBB2 GRM2 TESK1 RASGRP1 ASH2L SURF1 EHMT2 USP20 NXF1 SMARCC1 DNAJC8 SF3A2 FEM1C SYNJ2 FAM8A1 BRPF1 RANBP6 CTSH RALY ZNF85 ASCL2

Gene list: Pauciarticular juvenile arthritis_Peripheral blood mononuclear cell_GSE1402
Study: GSE1402
Link: http://www.ncbi.nlm.nih.gov/geo/query/acc.cgi?acc=GSE1402
